cellular response to glucagon stimulus
Gallus gallus, Gene Ontology annotations

Any process that results in a change in state or activity of a cell (in terms of movement, secretion, enzyme production, gene expression, etc.) as a result of a glucagon stimulus.

Identifier: GO:0071377
Parent terms: is a response to glucagon; is a cellular response to peptide hormone stimulus
Aspect: biological process
Evidence codes: IEA electronic annotation

Genes annotated directly: involved in, IEA (5):
GCGR PRKAR1A LOC772096 A0A8V0ZS15 GCG
